# kinetochore (GO:0000776)

Organism: Homo sapiens
Source: miEAA, GO Annotations indirect mature

microRNAs (1509):
hsa-let-7a-2-3p, hsa-let-7a-3p, hsa-let-7a-5p, hsa-let-7b-3p, hsa-let-7b-5p, hsa-let-7c-3p, hsa-let-7c-5p, hsa-let-7d-5p, hsa-let-7e-5p, hsa-let-7f-1-3p, hsa-let-7f-2-3p, hsa-let-7f-5p, hsa-let-7g-3p, hsa-let-7g-5p, hsa-let-7i-3p, hsa-let-7i-5p, hsa-miR-1-3p, hsa-miR-100-5p, hsa-miR-101-3p, hsa-miR-103a-3p, hsa-miR-105-5p, hsa-miR-106a-3p, hsa-miR-106a-5p, hsa-miR-106b-3p, hsa-miR-106b-5p,
hsa-miR-107, hsa-miR-10a-5p, hsa-miR-10b-3p, hsa-miR-10b-5p, hsa-miR-1179, hsa-miR-1180-3p, hsa-miR-1182, hsa-miR-1184, hsa-miR-1185-1-3p, hsa-miR-1185-2-3p, hsa-miR-1199-5p, hsa-miR-1200, hsa-miR-1202, hsa-miR-1203, hsa-miR-1205, hsa-miR-1206, hsa-miR-1207-3p, hsa-miR-1207-5p, hsa-miR-122-5p, hsa-miR-1224-3p, hsa-miR-1225-3p, hsa-miR-1226-3p, hsa-miR-1226-5p, hsa-miR-1227-3p, hsa-miR-1228-3p,
hsa-miR-1228-5p, hsa-miR-1229-3p, hsa-miR-122b-3p, hsa-miR-1233-3p, hsa-miR-1233-5p, hsa-miR-1234-3p, hsa-miR-1236-3p, hsa-miR-1238-3p, hsa-miR-124-3p, hsa-miR-1245a, hsa-miR-1245b-3p, hsa-miR-1245b-5p, hsa-miR-1246, hsa-miR-1247-3p, hsa-miR-1248, hsa-miR-1250-3p, hsa-miR-1251-3p, hsa-miR-1251-5p, hsa-miR-1252-3p, hsa-miR-1253, hsa-miR-1255a, hsa-miR-1255b-2-3p, hsa-miR-1255b-5p, hsa-miR-1256, hsa-miR-125a-3p,
hsa-miR-125a-5p, hsa-miR-125b-2-3p, hsa-miR-125b-5p, hsa-miR-126-3p, hsa-miR-126-5p, hsa-miR-1260a, hsa-miR-1260b, hsa-miR-1262, hsa-miR-1266-5p, hsa-miR-127-3p, hsa-miR-127-5p, hsa-miR-1270, hsa-miR-1271-3p, hsa-miR-1271-5p, hsa-miR-1272, hsa-miR-1273h-3p, hsa-miR-1273h-5p, hsa-miR-1275, hsa-miR-1276, hsa-miR-1277-5p, hsa-miR-1279, hsa-miR-128-3p, hsa-miR-1281, hsa-miR-1283, hsa-miR-1285-3p,
hsa-miR-1285-5p, hsa-miR-1286, hsa-miR-1287-5p, hsa-miR-1288-5p, hsa-miR-1289, hsa-miR-129-1-3p, hsa-miR-129-2-3p, hsa-miR-129-5p, hsa-miR-1290, hsa-miR-1292-3p, hsa-miR-1293, hsa-miR-1294, hsa-miR-1295a, hsa-miR-1296-5p, hsa-miR-1297, hsa-miR-1298-3p, hsa-miR-1301-3p, hsa-miR-1303, hsa-miR-1304-3p, hsa-miR-1304-5p, hsa-miR-1306-5p, hsa-miR-1307-3p, hsa-miR-130a-3p, hsa-miR-130b-3p, hsa-miR-130b-5p,
hsa-miR-132-3p, hsa-miR-1321, hsa-miR-1322, hsa-miR-1323, hsa-miR-1324, hsa-miR-133a-3p, hsa-miR-133b, hsa-miR-1343-3p, hsa-miR-135a-3p, hsa-miR-135a-5p, hsa-miR-135b-3p, hsa-miR-135b-5p, hsa-miR-136-5p, hsa-miR-137-3p, hsa-miR-138-1-3p, hsa-miR-138-5p, hsa-miR-139-5p, hsa-miR-140-3p, hsa-miR-141-3p, hsa-miR-141-5p, hsa-miR-142-3p, hsa-miR-142-5p, hsa-miR-143-3p, hsa-miR-143-5p, hsa-miR-144-3p,
hsa-miR-145-3p, hsa-miR-145-5p, hsa-miR-1468-3p, hsa-miR-146a-5p, hsa-miR-146b-5p, hsa-miR-148a-3p, hsa-miR-148a-5p, hsa-miR-148b-3p, hsa-miR-148b-5p, hsa-miR-149-3p, hsa-miR-149-5p, hsa-miR-150-5p, hsa-miR-151a-3p, hsa-miR-152-3p, hsa-miR-153-3p, hsa-miR-153-5p, hsa-miR-1537-5p, hsa-miR-154-5p, hsa-miR-155-3p, hsa-miR-155-5p, hsa-miR-15a-3p, hsa-miR-15a-5p, hsa-miR-15b-5p, hsa-miR-16-1-3p, hsa-miR-16-5p,
hsa-miR-17-3p, hsa-miR-17-5p, hsa-miR-181a-5p, hsa-miR-181b-2-3p, hsa-miR-181b-3p, hsa-miR-181b-5p, hsa-miR-181c-5p, hsa-miR-181d-5p, hsa-miR-182-5p, hsa-miR-1827, hsa-miR-183-3p, hsa-miR-183-5p, hsa-miR-185-5p, hsa-miR-186-3p, hsa-miR-186-5p, hsa-miR-188-3p, hsa-miR-188-5p, hsa-miR-18a-3p, hsa-miR-18a-5p, hsa-miR-18b-3p, hsa-miR-1909-3p, hsa-miR-1909-5p, hsa-miR-190a-3p, hsa-miR-191-3p, hsa-miR-191-5p,
hsa-miR-1910-3p, hsa-miR-1910-5p, hsa-miR-1911-5p, hsa-miR-1913, hsa-miR-1914-5p, hsa-miR-192-3p, hsa-miR-192-5p, hsa-miR-193a-3p, hsa-miR-193b-3p, hsa-miR-194-5p, hsa-miR-195-5p, hsa-miR-196a-3p, hsa-miR-196a-5p, hsa-miR-196b-5p, hsa-miR-197-3p, hsa-miR-1976, hsa-miR-198, hsa-miR-19a-3p, hsa-miR-19b-3p, hsa-miR-200a-3p, hsa-miR-200a-5p, hsa-miR-200b-3p, hsa-miR-200b-5p, hsa-miR-200c-3p, hsa-miR-202-3p,
hsa-miR-202-5p, hsa-miR-203a-3p, hsa-miR-204-3p, hsa-miR-204-5p, hsa-miR-205-3p, hsa-miR-205-5p, hsa-miR-2053, hsa-miR-206, hsa-miR-208a-3p, hsa-miR-208a-5p, hsa-miR-208b-3p, hsa-miR-208b-5p, hsa-miR-20a-5p, hsa-miR-20b-5p, hsa-miR-21-3p, hsa-miR-21-5p, hsa-miR-210-3p, hsa-miR-210-5p, hsa-miR-211-3p, hsa-miR-211-5p, hsa-miR-2110, hsa-miR-2113, hsa-miR-2117, hsa-miR-212-3p, hsa-miR-214-3p,
hsa-miR-214-5p, hsa-miR-215-3p, hsa-miR-215-5p, hsa-miR-216a-3p, hsa-miR-216a-5p, hsa-miR-216b-5p, hsa-miR-218-5p, hsa-miR-219a-1-3p, hsa-miR-219a-2-3p, hsa-miR-219b-3p, hsa-miR-219b-5p, hsa-miR-22-3p, hsa-miR-221-3p, hsa-miR-222-3p, hsa-miR-222-5p, hsa-miR-223-3p, hsa-miR-224-3p, hsa-miR-224-5p, hsa-miR-2276-3p, hsa-miR-2276-5p, hsa-miR-2355-5p, hsa-miR-23a-3p, hsa-miR-23a-5p, hsa-miR-23b-3p, hsa-miR-23b-5p,
hsa-miR-24-1-5p, hsa-miR-24-2-5p, hsa-miR-24-3p, hsa-miR-2467-3p, hsa-miR-2467-5p, hsa-miR-25-3p, hsa-miR-25-5p, hsa-miR-2681-3p, hsa-miR-26a-1-3p, hsa-miR-26a-2-3p, hsa-miR-26a-5p, hsa-miR-26b-5p, hsa-miR-27a-3p, hsa-miR-27b-3p, hsa-miR-28-5p, hsa-miR-2861, hsa-miR-296-3p, hsa-miR-296-5p, hsa-miR-297, hsa-miR-298, hsa-miR-299-3p, hsa-miR-29b-1-5p, hsa-miR-29b-2-5p, hsa-miR-29b-3p, hsa-miR-300,
hsa-miR-301a-3p, hsa-miR-301b-3p, hsa-miR-302a-3p, hsa-miR-302b-3p, hsa-miR-302b-5p, hsa-miR-302c-3p, hsa-miR-302d-3p, hsa-miR-302d-5p, hsa-miR-302e, hsa-miR-3065-3p, hsa-miR-3074-5p, hsa-miR-30a-3p, hsa-miR-30a-5p, hsa-miR-30b-3p, hsa-miR-30b-5p, hsa-miR-30c-1-3p, hsa-miR-30c-2-3p, hsa-miR-30c-5p, hsa-miR-30d-3p, hsa-miR-30d-5p, hsa-miR-30e-3p, hsa-miR-30e-5p, hsa-miR-31-3p, hsa-miR-31-5p, hsa-miR-3119,
hsa-miR-3120-3p, hsa-miR-3120-5p, hsa-miR-3121-3p, hsa-miR-3121-5p, hsa-miR-3122, hsa-miR-3123, hsa-miR-3124-3p, hsa-miR-3126-3p, hsa-miR-3126-5p, hsa-miR-3127-5p, hsa-miR-3129-3p, hsa-miR-3130-3p, hsa-miR-3133, hsa-miR-3135a, hsa-miR-3135b, hsa-miR-3136-3p, hsa-miR-3138, hsa-miR-3140-3p, hsa-miR-3140-5p, hsa-miR-3142, hsa-miR-3148, hsa-miR-3149, hsa-miR-3150b-3p, hsa-miR-3152-5p, hsa-miR-3153,
hsa-miR-3154, hsa-miR-3155a, hsa-miR-3155b, hsa-miR-3156-3p, hsa-miR-3156-5p, hsa-miR-3157-5p, hsa-miR-3158-3p, hsa-miR-3158-5p, hsa-miR-3159, hsa-miR-3160-3p, hsa-miR-3160-5p, hsa-miR-3161, hsa-miR-3162-5p, hsa-miR-3163, hsa-miR-3165, hsa-miR-3167, hsa-miR-3168, hsa-miR-3175, hsa-miR-3176, hsa-miR-3179, hsa-miR-3182, hsa-miR-3183, hsa-miR-3185, hsa-miR-3187-3p, hsa-miR-3187-5p,
hsa-miR-3188, hsa-miR-3189-5p, hsa-miR-3190-5p, hsa-miR-3191-5p, hsa-miR-3192-5p, hsa-miR-3194-5p, hsa-miR-3196, hsa-miR-3197, hsa-miR-3198, hsa-miR-32-3p, hsa-miR-32-5p, hsa-miR-3202, hsa-miR-320a-3p, hsa-miR-320b, hsa-miR-320c, hsa-miR-320d, hsa-miR-320e, hsa-miR-323b-3p, hsa-miR-324-3p, hsa-miR-324-5p, hsa-miR-325, hsa-miR-326, hsa-miR-328-3p, hsa-miR-329-3p, hsa-miR-329-5p,
hsa-miR-330-3p, hsa-miR-330-5p, hsa-miR-331-3p, hsa-miR-335-3p, hsa-miR-335-5p, hsa-miR-337-3p, hsa-miR-337-5p, hsa-miR-338-3p, hsa-miR-339-5p, hsa-miR-33a-3p, hsa-miR-33a-5p, hsa-miR-33b-3p, hsa-miR-33b-5p, hsa-miR-340-3p, hsa-miR-340-5p, hsa-miR-342-5p, hsa-miR-345-3p, hsa-miR-34a-3p, hsa-miR-34a-5p, hsa-miR-34b-3p, hsa-miR-34c-3p, hsa-miR-3529-3p, hsa-miR-3606-3p, hsa-miR-3606-5p, hsa-miR-361-5p,
hsa-miR-3611, hsa-miR-3612, hsa-miR-3613-3p, hsa-miR-3614-5p, hsa-miR-3616-3p, hsa-miR-3616-5p, hsa-miR-3617-3p, hsa-miR-3619-5p, hsa-miR-362-3p, hsa-miR-3620-3p, hsa-miR-3621, hsa-miR-3622a-3p, hsa-miR-3622a-5p, hsa-miR-3622b-3p, hsa-miR-3622b-5p, hsa-miR-363-3p, hsa-miR-363-5p, hsa-miR-3646, hsa-miR-3650, hsa-miR-3651, hsa-miR-3652, hsa-miR-3657, hsa-miR-365a-3p, hsa-miR-365b-3p, hsa-miR-3661,
hsa-miR-3662, hsa-miR-3663-3p, hsa-miR-3663-5p, hsa-miR-3664-3p, hsa-miR-3664-5p, hsa-miR-3665, hsa-miR-3666, hsa-miR-3667-3p, hsa-miR-3667-5p, hsa-miR-3668, hsa-miR-367-3p, hsa-miR-3670, hsa-miR-3671, hsa-miR-3672, hsa-miR-3674, hsa-miR-3675-3p, hsa-miR-3678-3p, hsa-miR-3680-3p, hsa-miR-3681-3p, hsa-miR-3682-5p, hsa-miR-3685, hsa-miR-3686, hsa-miR-3688-3p, hsa-miR-3688-5p, hsa-miR-3689a-3p,
hsa-miR-3689a-5p, hsa-miR-3689b-3p, hsa-miR-3689b-5p, hsa-miR-3689c, hsa-miR-3689d, hsa-miR-3689e, hsa-miR-3689f, hsa-miR-369-3p, hsa-miR-369-5p, hsa-miR-3692-5p, hsa-miR-370-5p, hsa-miR-3714, hsa-miR-371a-3p, hsa-miR-371a-5p, hsa-miR-371b-3p, hsa-miR-371b-5p, hsa-miR-372-3p, hsa-miR-372-5p, hsa-miR-373-3p, hsa-miR-373-5p, hsa-miR-374a-5p, hsa-miR-374b-5p, hsa-miR-374c-5p, hsa-miR-375-3p, hsa-miR-376a-2-5p,
hsa-miR-376a-3p, hsa-miR-376a-5p, hsa-miR-376b-3p, hsa-miR-377-3p, hsa-miR-377-5p, hsa-miR-378a-3p, hsa-miR-378a-5p, hsa-miR-378g, hsa-miR-378j, hsa-miR-381-3p, hsa-miR-382-3p, hsa-miR-382-5p, hsa-miR-383-3p, hsa-miR-384, hsa-miR-3910, hsa-miR-3912-3p, hsa-miR-3912-5p, hsa-miR-3913-5p, hsa-miR-3914, hsa-miR-3915, hsa-miR-3918, hsa-miR-3919, hsa-miR-3924, hsa-miR-3925-5p, hsa-miR-3926,
hsa-miR-3927-3p, hsa-miR-3927-5p, hsa-miR-3928-3p, hsa-miR-3928-5p, hsa-miR-3929, hsa-miR-3934-3p, hsa-miR-3934-5p, hsa-miR-3940-3p, hsa-miR-3941, hsa-miR-3942-3p, hsa-miR-3943, hsa-miR-3944-5p, hsa-miR-3945, hsa-miR-3960, hsa-miR-3972, hsa-miR-3973, hsa-miR-3975, hsa-miR-3976, hsa-miR-3977, hsa-miR-3978, hsa-miR-409-3p, hsa-miR-410-3p, hsa-miR-411-5p, hsa-miR-412-3p, hsa-miR-421,
hsa-miR-423-3p, hsa-miR-423-5p, hsa-miR-424-3p, hsa-miR-424-5p, hsa-miR-425-5p, hsa-miR-4251, hsa-miR-4252, hsa-miR-4253, hsa-miR-4257, hsa-miR-4259, hsa-miR-4260, hsa-miR-4261, hsa-miR-4262, hsa-miR-4263, hsa-miR-4265, hsa-miR-4267, hsa-miR-4269, hsa-miR-4270, hsa-miR-4271, hsa-miR-4276, hsa-miR-4277, hsa-miR-4278, hsa-miR-4279, hsa-miR-4282, hsa-miR-4284,
hsa-miR-4286, hsa-miR-4287, hsa-miR-4289, hsa-miR-429, hsa-miR-4290, hsa-miR-4292, hsa-miR-4294, hsa-miR-4295, hsa-miR-4296, hsa-miR-4297, hsa-miR-4300, hsa-miR-4301, hsa-miR-4302, hsa-miR-4303, hsa-miR-4306, hsa-miR-4307, hsa-miR-4309, hsa-miR-4310, hsa-miR-4311, hsa-miR-4312, hsa-miR-4314, hsa-miR-4315, hsa-miR-4316, hsa-miR-4319, hsa-miR-432-3p,
hsa-miR-432-5p, hsa-miR-4320, hsa-miR-4322, hsa-miR-4323, hsa-miR-4324, hsa-miR-4326, hsa-miR-4327, hsa-miR-4328, hsa-miR-4329, hsa-miR-4330, hsa-miR-4420, hsa-miR-4421, hsa-miR-4422, hsa-miR-4425, hsa-miR-4428, hsa-miR-4429, hsa-miR-4430, hsa-miR-4432, hsa-miR-4433a-3p, hsa-miR-4433b-3p, hsa-miR-4434, hsa-miR-4435, hsa-miR-4436b-3p, hsa-miR-4438, hsa-miR-4441,
hsa-miR-4443, hsa-miR-4446-5p, hsa-miR-4448, hsa-miR-4452, hsa-miR-4453, hsa-miR-4454, hsa-miR-4455, hsa-miR-4456, hsa-miR-4457, hsa-miR-4458, hsa-miR-4464, hsa-miR-4465, hsa-miR-4467, hsa-miR-4468, hsa-miR-4469, hsa-miR-4470, hsa-miR-4473, hsa-miR-4474-3p, hsa-miR-4475, hsa-miR-4476, hsa-miR-4477a, hsa-miR-4477b, hsa-miR-4478, hsa-miR-448, hsa-miR-4480,
hsa-miR-4483, hsa-miR-4484, hsa-miR-4485-3p, hsa-miR-4485-5p, hsa-miR-4486, hsa-miR-4487, hsa-miR-4490, hsa-miR-4491, hsa-miR-4493, hsa-miR-4495, hsa-miR-4497, hsa-miR-4499, hsa-miR-4500, hsa-miR-4501, hsa-miR-4502, hsa-miR-4505, hsa-miR-4509, hsa-miR-450a-1-3p, hsa-miR-450a-2-3p, hsa-miR-450a-5p, hsa-miR-450b-3p, hsa-miR-450b-5p, hsa-miR-4510, hsa-miR-4511, hsa-miR-4514,
hsa-miR-4516, hsa-miR-4517, hsa-miR-4518, hsa-miR-452-3p, hsa-miR-452-5p, hsa-miR-4524a-3p, hsa-miR-4524b-3p, hsa-miR-4525, hsa-miR-4528, hsa-miR-4529-5p, hsa-miR-4530, hsa-miR-4531, hsa-miR-4533, hsa-miR-4534, hsa-miR-4535, hsa-miR-4536-3p, hsa-miR-4536-5p, hsa-miR-4537, hsa-miR-4538, hsa-miR-4539, hsa-miR-454-3p, hsa-miR-454-5p, hsa-miR-455-3p, hsa-miR-455-5p, hsa-miR-4632-5p,
hsa-miR-4634, hsa-miR-4635, hsa-miR-4638-5p, hsa-miR-4640-5p, hsa-miR-4644, hsa-miR-4645-3p, hsa-miR-4645-5p, hsa-miR-4646-5p, hsa-miR-4648, hsa-miR-4649-3p, hsa-miR-4649-5p, hsa-miR-4650-3p, hsa-miR-4652-3p, hsa-miR-4654, hsa-miR-4657, hsa-miR-4659a-3p, hsa-miR-4659b-3p, hsa-miR-466, hsa-miR-4660, hsa-miR-4663, hsa-miR-4664-5p, hsa-miR-4665-3p, hsa-miR-4665-5p, hsa-miR-4666a-3p, hsa-miR-4667-3p,
hsa-miR-4667-5p, hsa-miR-4668-3p, hsa-miR-4668-5p, hsa-miR-4669, hsa-miR-4670-3p, hsa-miR-4671-3p, hsa-miR-4672, hsa-miR-4673, hsa-miR-4676-3p, hsa-miR-4676-5p, hsa-miR-4677-3p, hsa-miR-4679, hsa-miR-4683, hsa-miR-4684-5p, hsa-miR-4685-3p, hsa-miR-4685-5p, hsa-miR-4687-5p, hsa-miR-4689, hsa-miR-4690-5p, hsa-miR-4691-3p, hsa-miR-4691-5p, hsa-miR-4692, hsa-miR-4693-3p, hsa-miR-4693-5p, hsa-miR-4694-3p,
hsa-miR-4695-5p, hsa-miR-4697-3p, hsa-miR-4698, hsa-miR-4699-5p, hsa-miR-4700-5p, hsa-miR-4701-3p, hsa-miR-4701-5p, hsa-miR-4703-3p, hsa-miR-4705, hsa-miR-4707-3p, hsa-miR-4708-3p, hsa-miR-4711-3p, hsa-miR-4711-5p, hsa-miR-4713-3p, hsa-miR-4714-3p, hsa-miR-4715-3p, hsa-miR-4716-3p, hsa-miR-4716-5p, hsa-miR-4717-3p, hsa-miR-4717-5p, hsa-miR-4718, hsa-miR-4719, hsa-miR-4721, hsa-miR-4722-3p, hsa-miR-4722-5p,
hsa-miR-4723-3p, hsa-miR-4723-5p, hsa-miR-4724-5p, hsa-miR-4725-3p, hsa-miR-4726-3p, hsa-miR-4726-5p, hsa-miR-4728-3p, hsa-miR-4728-5p, hsa-miR-4730, hsa-miR-4731-5p, hsa-miR-4732-3p, hsa-miR-4733-5p, hsa-miR-4735-5p, hsa-miR-4736, hsa-miR-4738-3p, hsa-miR-4739, hsa-miR-4742-3p, hsa-miR-4744, hsa-miR-4747-5p, hsa-miR-4748, hsa-miR-4753-3p, hsa-miR-4753-5p, hsa-miR-4755-3p, hsa-miR-4755-5p, hsa-miR-4756-3p,
hsa-miR-4756-5p, hsa-miR-4758-3p, hsa-miR-4760-3p, hsa-miR-4760-5p, hsa-miR-4761-3p, hsa-miR-4762-5p, hsa-miR-4763-3p, hsa-miR-4763-5p, hsa-miR-4764-5p, hsa-miR-4766-3p, hsa-miR-4767, hsa-miR-4768-3p, hsa-miR-4768-5p, hsa-miR-4769-3p, hsa-miR-4769-5p, hsa-miR-4770, hsa-miR-4772-3p, hsa-miR-4773, hsa-miR-4774-3p, hsa-miR-4774-5p, hsa-miR-4775, hsa-miR-4777-5p, hsa-miR-4778-3p, hsa-miR-4778-5p, hsa-miR-4779,
hsa-miR-4782-5p, hsa-miR-4783-5p, hsa-miR-4784, hsa-miR-4786-3p, hsa-miR-4789-5p, hsa-miR-4790-3p, hsa-miR-4790-5p, hsa-miR-4793-3p, hsa-miR-4793-5p, hsa-miR-4795-3p, hsa-miR-4795-5p, hsa-miR-4797-5p, hsa-miR-4798-5p, hsa-miR-4799-5p, hsa-miR-4800-5p, hsa-miR-483-3p, hsa-miR-483-5p, hsa-miR-484, hsa-miR-485-3p, hsa-miR-485-5p, hsa-miR-488-3p, hsa-miR-490-3p, hsa-miR-492, hsa-miR-493-3p, hsa-miR-493-5p,
hsa-miR-494-3p, hsa-miR-495-5p, hsa-miR-496, hsa-miR-497-3p, hsa-miR-497-5p, hsa-miR-498-5p, hsa-miR-4999-5p, hsa-miR-499a-5p, hsa-miR-5000-5p, hsa-miR-5003-3p, hsa-miR-5003-5p, hsa-miR-5006-3p, hsa-miR-5007-3p, hsa-miR-5009-5p, hsa-miR-500a-3p, hsa-miR-500b-3p, hsa-miR-501-5p, hsa-miR-5010-3p, hsa-miR-5010-5p, hsa-miR-5011-5p, hsa-miR-502-3p, hsa-miR-503-3p, hsa-miR-503-5p, hsa-miR-504-3p, hsa-miR-504-5p,
hsa-miR-5047, hsa-miR-505-3p, hsa-miR-505-5p, hsa-miR-506-3p, hsa-miR-507, hsa-miR-508-5p, hsa-miR-5088-3p, hsa-miR-5088-5p, hsa-miR-5089-5p, hsa-miR-509-3-5p, hsa-miR-5094, hsa-miR-510-3p, hsa-miR-5100, hsa-miR-511-3p, hsa-miR-513a-3p, hsa-miR-513a-5p, hsa-miR-513b-5p, hsa-miR-513c-3p, hsa-miR-513c-5p, hsa-miR-514a-5p, hsa-miR-514b-5p, hsa-miR-515-3p, hsa-miR-515-5p, hsa-miR-516a-3p, hsa-miR-516b-3p,
hsa-miR-516b-5p, hsa-miR-517-5p, hsa-miR-517a-3p, hsa-miR-517b-3p, hsa-miR-517c-3p, hsa-miR-5186, hsa-miR-5189-3p, hsa-miR-5189-5p, hsa-miR-518c-5p, hsa-miR-518d-5p, hsa-miR-518e-5p, hsa-miR-518f-5p, hsa-miR-5193, hsa-miR-5195-3p, hsa-miR-5196-3p, hsa-miR-5196-5p, hsa-miR-5197-5p, hsa-miR-519a-3p, hsa-miR-519a-5p, hsa-miR-519b-3p, hsa-miR-519b-5p, hsa-miR-519c-3p, hsa-miR-519c-5p, hsa-miR-519d-3p, hsa-miR-519d-5p,
hsa-miR-519e-3p, hsa-miR-519e-5p, hsa-miR-520a-3p, hsa-miR-520a-5p, hsa-miR-520b-3p, hsa-miR-520c-3p, hsa-miR-520c-5p, hsa-miR-520d-3p, hsa-miR-520d-5p, hsa-miR-520e-3p, hsa-miR-520f-5p, hsa-miR-520g-3p, hsa-miR-520h, hsa-miR-522-3p, hsa-miR-522-5p, hsa-miR-523-5p, hsa-miR-524-3p, hsa-miR-524-5p, hsa-miR-525-3p, hsa-miR-525-5p, hsa-miR-526a-5p, hsa-miR-526b-3p, hsa-miR-526b-5p, hsa-miR-532-3p, hsa-miR-539-5p,
hsa-miR-541-3p, hsa-miR-542-3p, hsa-miR-544a, hsa-miR-544b, hsa-miR-545-5p, hsa-miR-548a-3p, hsa-miR-548a-5p, hsa-miR-548aa, hsa-miR-548ab, hsa-miR-548ac, hsa-miR-548ad-5p, hsa-miR-548ae-3p, hsa-miR-548ae-5p, hsa-miR-548ah-3p, hsa-miR-548aj-3p, hsa-miR-548aj-5p, hsa-miR-548ak, hsa-miR-548am-3p, hsa-miR-548am-5p, hsa-miR-548an, hsa-miR-548ao-5p, hsa-miR-548ap-3p, hsa-miR-548ap-5p, hsa-miR-548aq-3p, hsa-miR-548aq-5p,
hsa-miR-548ar-3p, hsa-miR-548ar-5p, hsa-miR-548as-3p, hsa-miR-548as-5p, hsa-miR-548au-5p, hsa-miR-548av-3p, hsa-miR-548av-5p, hsa-miR-548ax, hsa-miR-548ay-5p, hsa-miR-548az-3p, hsa-miR-548az-5p, hsa-miR-548b-3p, hsa-miR-548b-5p, hsa-miR-548bb-3p, hsa-miR-548bb-5p, hsa-miR-548c-3p, hsa-miR-548c-5p, hsa-miR-548d-3p, hsa-miR-548d-5p, hsa-miR-548e-3p, hsa-miR-548e-5p, hsa-miR-548f-3p, hsa-miR-548f-5p, hsa-miR-548g-3p, hsa-miR-548g-5p,
hsa-miR-548h-3p, hsa-miR-548h-5p, hsa-miR-548i, hsa-miR-548j-3p, hsa-miR-548j-5p, hsa-miR-548k, hsa-miR-548l, hsa-miR-548m, hsa-miR-548n, hsa-miR-548o-3p, hsa-miR-548o-5p, hsa-miR-548p, hsa-miR-548q, hsa-miR-548s, hsa-miR-548t-3p, hsa-miR-548t-5p, hsa-miR-548u, hsa-miR-548w, hsa-miR-548x-3p, hsa-miR-548x-5p, hsa-miR-548y, hsa-miR-548z, hsa-miR-550a-3-5p, hsa-miR-550a-5p, hsa-miR-550b-2-5p,
hsa-miR-551b-5p, hsa-miR-552-3p, hsa-miR-554, hsa-miR-555, hsa-miR-557, hsa-miR-5571-5p, hsa-miR-5572, hsa-miR-558, hsa-miR-5580-3p, hsa-miR-5581-5p, hsa-miR-5582-3p, hsa-miR-5582-5p, hsa-miR-5583-5p, hsa-miR-5584-3p, hsa-miR-5584-5p, hsa-miR-5585-5p, hsa-miR-5586-3p, hsa-miR-5586-5p, hsa-miR-5587-5p, hsa-miR-5588-3p, hsa-miR-5589-3p, hsa-miR-5589-5p, hsa-miR-559, hsa-miR-5591-3p, hsa-miR-5591-5p,
hsa-miR-562, hsa-miR-564, hsa-miR-567, hsa-miR-5680, hsa-miR-5681a, hsa-miR-5681b, hsa-miR-5682, hsa-miR-5683, hsa-miR-5689, hsa-miR-5690, hsa-miR-5692a, hsa-miR-5692b, hsa-miR-5692c, hsa-miR-5693, hsa-miR-5695, hsa-miR-5696, hsa-miR-5698, hsa-miR-5699-3p, hsa-miR-5699-5p, hsa-miR-570-3p, hsa-miR-5700, hsa-miR-5702, hsa-miR-5703, hsa-miR-5704, hsa-miR-5706,
hsa-miR-571, hsa-miR-573, hsa-miR-574-5p, hsa-miR-575, hsa-miR-576-5p, hsa-miR-577, hsa-miR-578, hsa-miR-5787, hsa-miR-579-3p, hsa-miR-580-3p, hsa-miR-581, hsa-miR-583, hsa-miR-584-3p, hsa-miR-585-5p, hsa-miR-587, hsa-miR-588, hsa-miR-590-3p, hsa-miR-591, hsa-miR-593-3p, hsa-miR-593-5p, hsa-miR-595, hsa-miR-596, hsa-miR-597-3p, hsa-miR-603, hsa-miR-605-3p,
hsa-miR-605-5p, hsa-miR-606, hsa-miR-607, hsa-miR-6071, hsa-miR-6075, hsa-miR-6077, hsa-miR-6080, hsa-miR-6082, hsa-miR-6086, hsa-miR-6088, hsa-miR-6089, hsa-miR-609, hsa-miR-6090, hsa-miR-612, hsa-miR-6126, hsa-miR-6127, hsa-miR-6129, hsa-miR-6130, hsa-miR-6131, hsa-miR-6132, hsa-miR-6133, hsa-miR-6134, hsa-miR-615-3p, hsa-miR-616-3p, hsa-miR-616-5p,
hsa-miR-619-3p, hsa-miR-619-5p, hsa-miR-620, hsa-miR-624-3p, hsa-miR-625-5p, hsa-miR-626, hsa-miR-627-3p, hsa-miR-627-5p, hsa-miR-630, hsa-miR-631, hsa-miR-633, hsa-miR-634, hsa-miR-636, hsa-miR-637, hsa-miR-638, hsa-miR-642a-3p, hsa-miR-642a-5p, hsa-miR-642b-3p, hsa-miR-644a, hsa-miR-646, hsa-miR-6499-3p, hsa-miR-650, hsa-miR-6500-3p, hsa-miR-6502-3p, hsa-miR-6504-3p,
hsa-miR-6505-3p, hsa-miR-6506-5p, hsa-miR-6507-3p, hsa-miR-6508-5p, hsa-miR-651-3p, hsa-miR-6510-3p, hsa-miR-6510-5p, hsa-miR-6511a-3p, hsa-miR-6511a-5p, hsa-miR-6511b-3p, hsa-miR-6511b-5p, hsa-miR-6512-3p, hsa-miR-6513-5p, hsa-miR-6514-3p, hsa-miR-6515-3p, hsa-miR-6515-5p, hsa-miR-6516-3p, hsa-miR-6516-5p, hsa-miR-652-3p, hsa-miR-653-3p, hsa-miR-653-5p, hsa-miR-654-5p, hsa-miR-655-3p, hsa-miR-655-5p, hsa-miR-656-3p,
hsa-miR-657, hsa-miR-659-3p, hsa-miR-659-5p, hsa-miR-660-3p, hsa-miR-660-5p, hsa-miR-661, hsa-miR-663a, hsa-miR-663b, hsa-miR-664a-3p, hsa-miR-664b-3p, hsa-miR-665, hsa-miR-668-3p, hsa-miR-670-3p, hsa-miR-670-5p, hsa-miR-671-5p, hsa-miR-6715a-3p, hsa-miR-6715b-3p, hsa-miR-6715b-5p, hsa-miR-6717-5p, hsa-miR-6719-3p, hsa-miR-6720-3p, hsa-miR-6720-5p, hsa-miR-6721-5p, hsa-miR-6722-3p, hsa-miR-6722-5p,
hsa-miR-6726-5p, hsa-miR-6727-3p, hsa-miR-6728-3p, hsa-miR-6729-5p, hsa-miR-6730-3p, hsa-miR-6730-5p, hsa-miR-6731-5p, hsa-miR-6732-3p, hsa-miR-6732-5p, hsa-miR-6733-3p, hsa-miR-6733-5p, hsa-miR-6734-3p, hsa-miR-6734-5p, hsa-miR-6735-5p, hsa-miR-6736-3p, hsa-miR-6736-5p, hsa-miR-6738-3p, hsa-miR-6739-5p, hsa-miR-6740-3p, hsa-miR-6740-5p, hsa-miR-6741-3p, hsa-miR-6741-5p, hsa-miR-6742-3p, hsa-miR-6745, hsa-miR-6746-3p,
hsa-miR-6746-5p, hsa-miR-6747-3p, hsa-miR-6748-3p, hsa-miR-6748-5p, hsa-miR-6749-3p, hsa-miR-6750-5p, hsa-miR-6751-3p, hsa-miR-6751-5p, hsa-miR-6752-5p, hsa-miR-6753-5p, hsa-miR-6754-5p, hsa-miR-6756-5p, hsa-miR-6757-5p, hsa-miR-6758-3p, hsa-miR-6759-5p, hsa-miR-676-5p, hsa-miR-6760-3p, hsa-miR-6760-5p, hsa-miR-6765-3p, hsa-miR-6765-5p, hsa-miR-6766-5p, hsa-miR-6767-3p, hsa-miR-6768-5p, hsa-miR-6769a-3p, hsa-miR-6769a-5p,
hsa-miR-6769b-3p, hsa-miR-6769b-5p, hsa-miR-6770-3p, hsa-miR-6770-5p, hsa-miR-6771-3p, hsa-miR-6771-5p, hsa-miR-6772-5p, hsa-miR-6773-3p, hsa-miR-6776-3p, hsa-miR-6777-3p, hsa-miR-6777-5p, hsa-miR-6778-3p, hsa-miR-6778-5p, hsa-miR-6779-3p, hsa-miR-6779-5p, hsa-miR-6780a-5p, hsa-miR-6780b-5p, hsa-miR-6782-3p, hsa-miR-6782-5p, hsa-miR-6783-3p, hsa-miR-6783-5p, hsa-miR-6784-3p, hsa-miR-6785-5p, hsa-miR-6787-3p, hsa-miR-6788-5p,
hsa-miR-6790-3p, hsa-miR-6791-3p, hsa-miR-6791-5p, hsa-miR-6792-3p, hsa-miR-6792-5p, hsa-miR-6794-5p, hsa-miR-6795-3p, hsa-miR-6796-3p, hsa-miR-6796-5p, hsa-miR-6798-5p, hsa-miR-6799-5p, hsa-miR-6800-5p, hsa-miR-6801-5p, hsa-miR-6802-5p, hsa-miR-6803-5p, hsa-miR-6804-5p, hsa-miR-6805-5p, hsa-miR-6806-3p, hsa-miR-6807-5p, hsa-miR-6808-5p, hsa-miR-6809-3p, hsa-miR-6809-5p, hsa-miR-6811-3p, hsa-miR-6811-5p, hsa-miR-6814-5p,
hsa-miR-6815-5p, hsa-miR-6817-3p, hsa-miR-6817-5p, hsa-miR-6818-3p, hsa-miR-6821-3p, hsa-miR-6822-3p, hsa-miR-6822-5p, hsa-miR-6827-3p, hsa-miR-6827-5p, hsa-miR-6828-3p, hsa-miR-6828-5p, hsa-miR-6829-3p, hsa-miR-6831-5p, hsa-miR-6832-3p, hsa-miR-6832-5p, hsa-miR-6833-3p, hsa-miR-6834-3p, hsa-miR-6834-5p, hsa-miR-6835-3p, hsa-miR-6835-5p, hsa-miR-6836-3p, hsa-miR-6836-5p, hsa-miR-6837-3p, hsa-miR-6837-5p, hsa-miR-6838-3p,
hsa-miR-6838-5p, hsa-miR-6839-5p, hsa-miR-6840-3p, hsa-miR-6842-5p, hsa-miR-6843-3p, hsa-miR-6844, hsa-miR-6845-3p, hsa-miR-6847-3p, hsa-miR-6847-5p, hsa-miR-6848-3p, hsa-miR-6849-3p, hsa-miR-6851-5p, hsa-miR-6852-5p, hsa-miR-6854-5p, hsa-miR-6858-3p, hsa-miR-6858-5p, hsa-miR-6860, hsa-miR-6861-3p, hsa-miR-6861-5p, hsa-miR-6862-3p, hsa-miR-6862-5p, hsa-miR-6864-3p, hsa-miR-6864-5p, hsa-miR-6865-3p, hsa-miR-6865-5p,
hsa-miR-6866-3p, hsa-miR-6867-5p, hsa-miR-6870-3p, hsa-miR-6870-5p, hsa-miR-6871-3p, hsa-miR-6871-5p, hsa-miR-6872-3p, hsa-miR-6873-3p, hsa-miR-6873-5p, hsa-miR-6874-3p, hsa-miR-6875-3p, hsa-miR-6875-5p, hsa-miR-6876-3p, hsa-miR-6876-5p, hsa-miR-6878-5p, hsa-miR-6879-3p, hsa-miR-6879-5p, hsa-miR-6880-5p, hsa-miR-6881-3p, hsa-miR-6883-3p, hsa-miR-6883-5p, hsa-miR-6884-5p, hsa-miR-6886-5p, hsa-miR-6887-3p, hsa-miR-6888-3p,
hsa-miR-6888-5p, hsa-miR-6889-5p, hsa-miR-6890-3p, hsa-miR-6892-3p, hsa-miR-6892-5p, hsa-miR-6893-5p, hsa-miR-6894-3p, hsa-miR-6895-3p, hsa-miR-6895-5p, hsa-miR-7-1-3p, hsa-miR-7-2-3p, hsa-miR-7-5p, hsa-miR-708-5p, hsa-miR-7106-5p, hsa-miR-7107-5p, hsa-miR-7108-5p, hsa-miR-7109-3p, hsa-miR-7109-5p, hsa-miR-7110-3p, hsa-miR-7110-5p, hsa-miR-7111-3p, hsa-miR-7111-5p, hsa-miR-7112-3p, hsa-miR-7112-5p, hsa-miR-7113-5p,
hsa-miR-7150, hsa-miR-7151-3p, hsa-miR-7152-5p, hsa-miR-7153-5p, hsa-miR-7155-3p, hsa-miR-7156-3p, hsa-miR-7157-5p, hsa-miR-7158-3p, hsa-miR-7159-3p, hsa-miR-7160-5p, hsa-miR-7161-5p, hsa-miR-7162-3p, hsa-miR-7162-5p, hsa-miR-744-3p, hsa-miR-744-5p, hsa-miR-7515, hsa-miR-758-3p, hsa-miR-759, hsa-miR-760, hsa-miR-761, hsa-miR-764, hsa-miR-765, hsa-miR-766-3p, hsa-miR-766-5p, hsa-miR-767-5p,
hsa-miR-769-3p, hsa-miR-769-5p, hsa-miR-7703, hsa-miR-7705, hsa-miR-7843-3p, hsa-miR-7843-5p, hsa-miR-7844-5p, hsa-miR-7845-5p, hsa-miR-7847-3p, hsa-miR-7850-5p, hsa-miR-7851-3p, hsa-miR-7853-5p, hsa-miR-7854-3p, hsa-miR-7855-5p, hsa-miR-7975, hsa-miR-7977, hsa-miR-802, hsa-miR-8053, hsa-miR-8054, hsa-miR-8055, hsa-miR-8058, hsa-miR-8061, hsa-miR-8063, hsa-miR-8064, hsa-miR-8065,
hsa-miR-8066, hsa-miR-8067, hsa-miR-8068, hsa-miR-8070, hsa-miR-8071, hsa-miR-8072, hsa-miR-8076, hsa-miR-8077, hsa-miR-8079, hsa-miR-8081, hsa-miR-8082, hsa-miR-8083, hsa-miR-8084, hsa-miR-8085, hsa-miR-8087, hsa-miR-8089, hsa-miR-8485, hsa-miR-873-3p, hsa-miR-873-5p, hsa-miR-874-3p, hsa-miR-874-5p, hsa-miR-876-5p, hsa-miR-877-3p, hsa-miR-877-5p, hsa-miR-885-3p,
hsa-miR-885-5p, hsa-miR-887-5p, hsa-miR-888-3p, hsa-miR-888-5p, hsa-miR-891a-3p, hsa-miR-891b, hsa-miR-892a, hsa-miR-892c-3p, hsa-miR-9-3p, hsa-miR-9-5p, hsa-miR-920, hsa-miR-92a-1-5p, hsa-miR-92a-2-5p, hsa-miR-92a-3p, hsa-miR-92b-3p, hsa-miR-92b-5p, hsa-miR-93-3p, hsa-miR-93-5p, hsa-miR-935, hsa-miR-936, hsa-miR-937-5p, hsa-miR-939-3p, hsa-miR-940, hsa-miR-942-3p, hsa-miR-942-5p,
hsa-miR-944, hsa-miR-9500, hsa-miR-96-3p, hsa-miR-96-5p, hsa-miR-98-3p, hsa-miR-98-5p, hsa-miR-99a-3p, hsa-miR-99a-5p, hsa-miR-99b-3p
